L-aspartate N-acetyltransferase activity
Rattus norvegicus, Gene Ontology annotations

Catalysis of the reaction: L-aspartate + acetyl-CoA = N-acetyl-L-aspartate + CoA + H+.

Identifier: GO:0017188
Synonyms: acetyl-CoA:L-aspartate N-acetyltransferase activity; aspartate N-acetyltransferase activity
Parent terms: is a L-amino-acid N-acetyltransferase activity
Aspect: molecular function
Evidence codes: IBA biological aspect of ancestor; IDA direct assay; IEA electronic annotation; ISO sequence orthology

Genes annotated directly (1):
- Nat8l (N-acetyltransferase 8-like): enables, IDA PMID:18621030; IEA; IBA; ISO
